# striated muscle thick filament

Organism: Drosophila melanogaster
Source: FlyBase phenotype annotations (phenotypic class, or the anatomical structure affected)

Genes whose perturbation gives this phenotype (1):
- Mhc (Myosin heavy chain): Mhc<13> PMID:7776366; Mhc<6> PMID:7776366
